spermatogenic failure 61
Xenopus tropicalis, Alliance of Genome Resources disease annotations

A spermatogenic failure that is characterized by male infertility due to nonobstructive azoospermia with complete meiotic arrest at the primary spermatocyte stage that has material basis in homozygous or compound heterozygous mutation in the STAG3 gene on chromosome 7q22.1.

Identifier: DOID:0112350
Synonyms: SPGF61
Parent terms: is a autosomal recessive disease; is a spermatogenic failure; is a azoospermia
Evidence codes: IEA electronic annotation

Associated genes (1):
- stag3 (STAG3 cohesin complex component): implicated via orthology, IEA based on STAG3 (Hsa)
